NBAS (Homo sapiens): relations recorded in curated interaction databases

NBAS interacts with AGR2 (BioGRID) [PMID 30575818]; AK1 (IntAct/BioGRID) [PMID 26496610]; ANKRD46 (BioGRID) [PMID 35271311]; ATG16L1 (BioGRID) [PMID 37689310]; B3GAT1 (BioGRID) [PMID 34079125]; BCAP31 (BioGRID) [PMID 34079125]; BECN1 (DIP) [PMID 24056303]; BET1 (BioGRID) [PMID 33961781]; BNIP1 (BioGRID) [PMID 33961781, 35271311]; C19orf25 (BioGRID) [PMID 33961781]; C3orf52 (BioGRID) [PMID 33961781]; CA9 (BioGRID) [PMID 28692057]; CDH5 (BioGRID) [PMID 33961781]; CFTR (IntAct) [PMID 26618866, 36012204]; CIT (BioGRID) [PMID 31586073]; COPA (BioGRID) [PMID 35271311]; COPB2 (IntAct/DIP/BioGRID) [PMID 24056303, 35271311]; COPE (BioGRID) [PMID 35271311]; CUL3 (BioGRID) [PMID 35563538]; DCAF4 (BioGRID) [PMID 37689310]; DERL1 (BioGRID) [PMID 34079125]; DHFR2 (BioGRID) [PMID 34079125]; DISC1 (IntAct) [PMID 31413325]; DNAJC1 (BioGRID) [PMID 33957083]; DNAJC25 (BioGRID) [PMID 33957083].
NBAS interacts with DVL2 (IntAct/BioGRID) [PMID 26496610]; EFNA4 (BioGRID) [PMID 33961781]; EFNA5 (BioGRID) [PMID 33961781]; ELOVL5 (BioGRID) [PMID 34079125]; EMD (BioGRID) [PMID 34079125]; ESR2 (BioGRID) [PMID 29509190]; FIS1 (BioGRID) [PMID 32877691]; FKBP8 (BioGRID) [PMID 32877691]; GJA1 (BioGRID) [PMID 34079125]; GJD3 (BioGRID) [PMID 34079125]; GOLT1B (BioGRID) [PMID 35271311]; GOSR1 (BioGRID) [PMID 35271311]; GPR17 (BioGRID) [PMID 33961781]; HNF4A (BIND) [PMID 14988562]; HSCB (IntAct/BioGRID) [PMID 28380382]; HSD17B11 (BioGRID) [PMID 34079125]; HSD3B7 (BioGRID) [PMID 34079125]; HSPB1 (IntAct/BioGRID) [PMID 25277244]; KNTC1 (DIP) [PMID 20462495]; LNPK (BioGRID) [PMID 34079125]; LRRC31 (BioGRID) [PMID 33005030]; LRRC59 (BioGRID) [PMID 34079125]; MAP1LC3B (BioGRID) [PMID 31006538]; MLNR (BioGRID) [PMID 33961781]; NAPA (IntAct/BioGRID) [PMID 30833792, 33961781].
NBAS interacts with NAPG (IntAct/BioGRID) [PMID 26186194, 28514442, 33961781]; NTRK1 (BioGRID) [PMID 25921289]; NUP155 (BioGRID) [PMID 34079125]; OLFM2 (IntAct) [PMID 16169070]; OR1M1 (BioGRID) [PMID 33961781]; OTULINL (BioGRID) [PMID 31056421]; P2RY6 (IntAct/BioGRID) [PMID 30833792]; PFN1 (BioGRID) [PMID 34079125]; PGRMC1 (BioGRID) [PMID 35271311]; PIK3C3 (DIP) [PMID 24056303]; PLEKHA4 (BioGRID) [PMID 31091453]; PTPN1 (BioGRID) [PMID 32877691]; RAB7A (BioGRID) [PMID 34432599]; RAB9A (BioGRID) [PMID 34079125]; REEP5 (BioGRID) [PMID 34079125]; RINT1 (IntAct/DIP/BioGRID) [PMID 19369418, 20462495, 24056303, 28514442, 33961781]; RPN1 (BioGRID) [PMID 32788342, 34079125]; RPN2 (BioGRID) [PMID 34079125]; SCFD1 (BioGRID) [PMID 35271311]; SCFD2 (IntAct/BioGRID) [PMID 28514442, 33961781]; SEC22B (IntAct/BioGRID) [PMID 28514442, 33961781]; SEC61B (BioGRID) [PMID 34079125]; SEC62 (BioGRID) [PMID 34079125]; SH3GLB1 (DIP) [PMID 24056303]; SLC25A46 (BioGRID) [PMID 32877691].
NBAS interacts with SSR1 (BioGRID) [PMID 34079125]; ST7 (BioGRID) [PMID 29395067]; STIM1 (BioGRID) [PMID 34079125]; STX12 (IntAct/BioGRID) [PMID 26186194, 28514442, 33961781]; STX18 (IntAct/DIP/BioGRID) [PMID 19369418, 24056303, 26186194, 28514442, 33961781, 35271311]; STX3 (BioGRID) [PMID 35271311]; STX4 (BioGRID) [PMID 34079125]; STX6 (IntAct/BioGRID) [PMID 26186194, 28514442, 33961781]; SYNE3 (BioGRID) [PMID 34079125]; TEX28 (IntAct/BioGRID) [PMID 28514442, 33961781]; TEX28P1 (IntAct/BioGRID) [PMID 28514442, 33961781]; TEX28P2 (IntAct/BioGRID) [PMID 28514442, 33961781]; TIPARP (BioGRID) [PMID 35439318]; TLE2 (BioGRID) [PMID 37689310]; TMEM9B (BioGRID) [PMID 33961781]; TMPO (BioGRID) [PMID 34079125]; TMPRSS11B (BioGRID) [PMID 34709727]; TMT1A (BioGRID) [PMID 34079125]; TOMM70 (IntAct/BioGRID) [PMID 30021884]; TRIM28 (BioGRID) [PMID 29955894]; TRIM67 (BioGRID) [PMID 36215168]; UNC93B1 (IntAct/BioGRID) [PMID 30833792]; USE1 (IntAct/BioGRID) [PMID 19369418, 26186194, 28514442, 33961781]; UVRAG (IntAct/DIP) [PMID 24056303]; VAMP4 (IntAct/BioGRID) [PMID 28514442, 33961781].
NBAS interacts with VAMP5 (IntAct/BioGRID) [PMID 30833792, 33961781]; VIRMA (BioGRID) [PMID 29507755]; VPS33B (BioGRID) [PMID 29778605]; VTI1B (IntAct/BioGRID) [PMID 26186194, 28514442, 33961781]; ZDHHC12 (BioGRID) [PMID 33961781]; ZRANB1 (BioGRID) [PMID 35944360]; ZW10 (IntAct/DIP) [PMID 19369418, 20462495, 24056303]; ZWILCH (DIP) [PMID 20462495].
NBAS is in a complex with RINT1 (IntAct) [PMID 14681455, 15029241, 20462495, 25364732]; ZW10 (IntAct) [PMID 14681455, 15029241, 20462495, 25364732].